GO term: endosome
Species: Aspergillus nidulans FGSC A4
Database: Gene Ontology annotations
Description: A vacuole to which materials ingested by endocytosis are delivered.
Identifier: GO:0005768
Parent terms: is a cytoplasmic vesicle; part of endomembrane system
Child terms with annotated genes: early endosome (12); late endosome (30); endosome membrane (54); CORVET complex (3); ESCRT complex (18); recycling endosome (3); tubular endosome (1); TRAPPII protein complex (8)
Aspect: cellular component
Evidence codes: IBA biological aspect of ancestor; IDA direct assay; IEA electronic annotation

Genes annotated directly (9):
- ANIA_04615 (protein surG): located in, IDA PMID:20693301
- ANIA_03642 (retromer subunit PEP8): is active in, IBA; IEA | located in, IEA
- tlgB (syntaxin-like protein tlgB): located in, IDA PMID:19037104
- ANIA_01341 (retromer subunit VPS29): is active in, IBA; IEA | located in, IEA
- ANIA_03594 (sorting nexin 1): is active in, IEA | located in, IEA
- ANIA_09396 (protein didB): located in, IDA PMID:20362686
- ANIA_06531 (protein vps45): is active in, IEA
- ANIA_11244 (serine incorporator domain-containing protein): is active in, IEA
- ANIA_06544 (UPF0220 family protein): is active in, IEA

Genes annotated directly: is active in, IBA | located in, IEA (6):
- ANIA_02224 (retromer subunit VPS17)
- ANIA_03061 (AAA family ATPase VPS4)
- ANIA_03100 (KxDL motif-containing protein)
- ANIA_10791 (1-phosphatidylinositol 4-kinase LSB6)
- bro1 (putative signal transduction protein BroA)
- vp16 (tethering complex subunit VPS16)

Genes annotated directly: is active in, IBA (19):
dop1, ANIA_03003, ANIA_06614, ANIA_10554, palA, ANIA_02461, ANIA_03696, awh11, srgA, ANIA_03821, mvp1, ANIA_00571, ANIA_06890, sit1, ANIA_10190, snx41, digA, ANIA_08723, ANIA_04709

Genes annotated directly: located in, IEA (10):
- ANIA_08488 (palmitoyltransferase YKT6)
- ANIA_02222 (GTPase-activating protein GCS1)
- ANIA_02169 (syntaxin family protein)
- ANIA_07037 (ESCRT-II subunit protein VPS36)
- ANIA_01293 (vacuolar protein sorting family 37 protein)
- PSD2
- ANIA_03842 (Rab family GTPase rabB)
- ANIA_02521 (ubiquitin-binding ESCRT-I subunit protein STP22)
- ANIA_08769 (SNAP receptor SNC2)
- ANIA_06709 (Arf family guanine nucleotide exchange factor SEC7)

Further genes annotated to more specific terms (73):
ANIA_04876, ANIA_08710, ANIA_01365, hse1, ANIA_06533, ANIA_05579, hulA, ANIA_02308, ANIA_00763, palC, ANIA_06546, ANIA_07106, ANIA_06898, ANIA_00255, atg15, end3, ANIA_06107, ANIA_10743, ANIA_06311, ANIA_01335, ANIA_11104, ANIA_05106, ANIA_02736, uapA, ANIA_02288,
ANIA_02130, ANIA_11500, ANIA_06618, ANIA_03643, ANIA_04274, mon1, ANIA_01038, ANIA_10682, ANIA_00831, uncA, ANIA_08828, ANIA_01762, palB, avaA, ANIA_00244, ANIA_01280, ANIA_04095, ANIA_06920, ANIA_00576, ANIA_09072, atg18, ANIA_00317, ANIA_10594, ANIA_09356, akr1,
ANIA_01462, pan1, ANIA_01248, ANIA_10839, ANIA_07310, ANIA_04951, AN5812, ANIA_02474, ANIA_10129, ANIA_05739, snf7, ANIA_05632, vps27, ANIA_08291, snx4, ANIA_09086, ANIA_10826, ANIA_10804, ANIA_04537, ANIA_06825, ANIA_02418, ANIA_04915, ANIA_00347
